GO term: negative regulation of appetite by leptin-mediated signaling pathway
Species: Macaca mulatta
Database: Gene Ontology annotations
Description: The series of molecular signals initiated by leptin binding to its receptor on the surface of a cell, which reduces appetite, the desire or physical craving for food.
Identifier: GO:0038108
Synonyms: inhibition of appetite by leptin signaling; negative regulation of appetite by leptin-mediated signalling pathway; reduction of appetite by leptin-mediated signaling; suppression of appetite by leptin-mediated signaling pathway
Parent terms: is a negative regulation of appetite; is a leptin-mediated signaling pathway
Aspect: biological process
Evidence codes: IBA biological aspect of ancestor; IEA electronic annotation; ISS sequence or structural similarity

Genes annotated directly (4):
- BBS2 (Bardet-Biedl syndrome 2): involved in, IEA
- BBS4 (Bardet-Biedl syndrome 4): involved in, IEA
- MKKS (MKKS centrosomal shuttling protein): involved in, IEA
- LEP (leptin): involved in, IBA; ISS
